utilization of nitrogen source: decreased (ammonium sulfate)
Saccharomyces cerevisiae S288C, Saccharomyces Genome Database phenotype annotations

Parent terms: is a utilization of nitrogen source: decreased

Genes whose perturbation gives this phenotype (2):
- CAF20 (Caf20p): null, classical genetics PMID:20705650
- EAP1 (Eap1p): null, classical genetics PMID:20705650
